iModulon: RcnR iModulon
Species: Escherichia coli K-12 MG1655
Database: iModulonDB, dataset precise815
Regulator: RcnR
Category: Metal Homeostasis
Overlap with the known regulon: precision 100%, recall 67%
Method: independent component analysis of an RNA expression compendium
Expression variance explained: 0.10%

Member genes:
- rcnR (b2105): DNA-binding transcriptional repressor RcnR [Transcription]
- rcnA (b2106): Ni(2(+))/Co(2(+)) exporter [Intracellular trafficking, secretion, and vesicular transport]
